Organism: Homo sapiens
Source: Probes & Drugs

Targets (10):
- KMT2A (lysine methyltransferase 2A): biochemical pActivity 5.05
- NPSR1 (neuropeptide S receptor 1): biochemical pActivity 4.9
- CYP2C19 (cytochrome P450 family 2 subfamily C member 19): biochemical pActivity 6.0
- MEN1 (menin 1): biochemical pActivity 5.05
- HTT (huntingtin): biochemical pActivity 5.4
- CYP2C9 (cytochrome P450 family 2 subfamily C member 9): biochemical pActivity 5.7
- CYP2D6 (cytochrome P450 family 2 subfamily D member 6 (gene/pseudogene)): biochemical pActivity 4.75
- FTL (ferritin light chain): biochemical pActivity 5.25
- POLB (DNA polymerase beta): biochemical pActivity 4.85
- CYP1A2 (cytochrome P450 family 1 subfamily A member 2): biochemical pActivity 5.4

Compound: PD228313
